Gene set: chromatin assembly (GO:0031497)
Species: Caenorhabditis elegans
Database: WormEnrichr library GO Biological Process AutoRIF
Set type: genes linked to the term through PubMed papers that mention both

Genes (97):
- air-2 (Aurora/IPL1-related protein kinase 2)
- algn-1 (Chitobiosyldiphosphodolichol beta-mannosyltransferase)
- athp-2 (Bromodomain adjacent to zinc finger domain protein 1A)
- atx-2 (Ataxin-2 homolog;Sm domain-containing protein)
- baf-1 (Barrier-to-autointegration factor 1)
- brc-1 (Breast cancer type 1 susceptibility protein homolog;RING-type E3 ubiquitin transferase BRCA1)
- cdk-11.1 (Cyclin-dependent kinase 11.1)
- ceh-18 (Homeobox protein ceh-18;POU domain protein)
- coh-3 (Rad21/Rec8-like protein C-terminal eukaryotic domain-containing protein)
- coh-4 (Rad21/Rec8-like protein C-terminal eukaryotic domain-containing protein)
- cra-1 (N-terminal acetyltransferase B complex subunit NAA25 homolog)
- cul-2 (Cullin-2)
- cya-2 (Cyclin-like domain-containing protein)
- daf-12 (Nuclear hormone receptor HR3;Nuclear hormone receptor family member daf-12)
- daf-16 (Forkhead box protein O)
- dpy-27 (Chromosome condensation protein dpy-27)
- ego-1 (RNA-directed RNA polymerase)
- emb-4 (AAA_12 domain-containing protein;DNA2/NAM7 helicase-like C-terminal domain-containing protein;Intron-binding protein aquarius)
- emr-1 (Emerin homolog 1)
- eor-1 (C2H2-type domain-containing protein;Zinc finger protein)
- eri-1 (3'-5' exonuclease eri-1)
- fos-1 (Transcription factor fos-1)
- gei-17 (E3 SUMO-protein ligase gei-17)
- gsp-1 (Serine/threonine-protein phosphatase PP1-alpha)
- gsp-2 (Serine/threonine-protein phosphatase PP1-beta)
- hal-3 (uncharacterized protein)
- ham-2 (Zinc finger protein ham-2)
- ham-3 (SWI/SNF chromatin-remodeling accessory subunit 1)
- hcp-3 (Histone H3-like centromeric protein hcp-3)
- hif-1 (Hypoxia-inducible factor 1;PAS domain-containing protein)
- him-10 (Kinetochore protein Nuf2 homolog)
- him-17 (High Incidence of Males (increased X chromosome loss))
- his-71 (Histone H3.3 type 1)
- his-72 (Histone H3.3 type 2)
- hmg-1.2 (High mobility group protein 1.2)
- hsf-1 (Heat shock transcription factor hsf-1)
- hsp-16.1 (Heat shock protein Hsp-16.1/Hsp-16.11)
- htp-3 (HORMA domain-containing protein)
- ima-2 (Importin subunit alpha-2)
- jun-1 (BZIP domain-containing protein;Transcription factor jun-1)
- klp-18 (Kinesin motor domain-containing protein)
- klp-7 (Kinesin-like protein)
- knl-2 (Kinetochore null protein 2)
- lab-1 (Long arms of the bivalent protein 1)
- lem-2 (LEM protein 2)
- let-23 (Receptor tyrosine-protein kinase let-23;receptor protein-tyrosine kinase)
- let-526 (ARID domain-containing protein)
- lig-4 (DNA ligase IV)
- lin-15B (Protein lin-15B)
- lin-3 (EGF-like domain-containing protein;Protein lin-3)
- lin-35 (Retinoblastoma-like protein homolog lin-35)
- lin-61 (Protein lin-61)
- lmn-1 (Lamin-1)
- lrr-1 (PIF1/LRR1 pleckstrin homology domain-containing protein)
- lys-9 (Glycoside hydrolase family 25 protein)
- mab-21 (Protein male abnormal 21)
- mdf-1 (uncharacterized protein)
- mel-28 (Protein mel-28)
- mep-1 (MOG interacting and ectopic P-granules protein 1)
- mes-4 (Histone-lysine N-methyltransferase mes-4)
- mif-2 (MIF-like protein mif-2)
- msh-5 (MutS protein homolog 5)
- mys-1 (Histone acetyltransferase Tip60 homolog)
- npp-15 (Nuclear pore complex protein 15)
- npp-19 (Nucleoporin NUP35)
- npp-8 (Nucleoporin Nup133/Nup155-like C-terminal domain-containing protein;Nucleoporin Nup133/Nup155-like N-terminal domain-containing protein;Nucleoporin_N domain-containing protein)
- nurf-1 (Bromo domain-containing protein;Bromodomain-containing protein;DDT domain-containing protein;Nucleosome-remodeling factor subunit NURF301;Nucleosome-remodeling factor subunit NURF301-like)
- pat-9 (C2H2-type domain-containing protein;Zinc finger protein pat-9)
- pbrm-1 (Bromo domain-containing protein;HMG box domain-containing protein)
- pie-1 (Pharynx and intestine in excess protein 1)
- psa-3 (Transcriptional coregulator psa-3)
- rad-23 (UV excision repair protein RAD23)
- rad-51 (DNA repair protein RAD51 homolog)
- ran-1 (GTP-binding nuclear protein ran-1)
- rec-8 (Meiotic recombination protein rec-8)
- rnst-2 (Ribonuclease T2 protein rnst-2)
- rrf-3 (RNA-directed RNA polymerase)
- sao-1 (GYF domain-containing protein;Suppressor of aph-1)
- sas-5 (Spindle assembly abnormal protein 5)
- sem-4 (Spalt-like protein sem-4)
- sir-2.4 (NAD-dependent protein deacetylase sir-2.4)
- smc-3 (Structural maintenance of chromosomes protein 3)
- smo-1 (Small ubiquitin-related modifier)
- sop-2 (Polycomb protein sop-2;SAM domain-containing protein)
- spe-44 (Transcription regulator spe-44)
- spo-11 (DNA topoisomerase (ATP-hydrolyzing);Meiotic recombination protein spo-11)
- swsn-1 (SANT domain-containing protein;SWI/SNF complex subunit SMARCC2;SWIRM-assoc_1 domain-containing protein)
- swsn-2.2 (SWI/SNF chromatin-remodeling accessory subunit 2)
- swsn-4 (SWI/SNF chromatin remodeling complex core catalytic subunit swsn-4)
- tpxl-1 (TPX2 domain-containing protein)
- ubc-9 (SUMO-conjugating enzyme UBC9)
- ubxn-3 (UBX domain-containing protein 3)
- ufd-1 (Ubiquitin fusion degradation protein 1 homolog)
- ulp-1 (Sentrin-specific protease)
- ulp-4 (Ubiquitin-like protease 4)
- xol-1 (XO lethal protein 1)
- zif-1 (Zinc finger-interacting factor 1)
